Organism: Homo sapiens
Source: DSigDB
Evidence: approved drug, ChEMBL activity

Targets (18):
- APEX1 (apurinic/apyrimidinic endodeoxyribonuclease 1): Potency 19952.6 nM
- CYP1A2 (cytochrome P450 family 1 subfamily A member 2)
- CYP2C19 (cytochrome P450 family 2 subfamily C member 19)
- CYP2C9 (cytochrome P450 family 2 subfamily C member 9)
- CYP2D6 (cytochrome P450 family 2 subfamily D member 6 (gene/pseudogene))
- CYP3A4 (cytochrome P450 family 3 subfamily A member 4)
- EHMT2 (euchromatic histone lysine methyltransferase 2): Potency 7943.3 nM; Potency 7519.3 nM
- HSD17B10 (hydroxysteroid 17-beta dehydrogenase 10): Potency 31622.8 nM
- IDH1 (isocitrate dehydrogenase (NADP(+)) 1): Potency 5.2 nM
- MPHOSPH8 (M-phase phosphoprotein 8): Potency 79432.8 nM
- NCOA3 (nuclear receptor coactivator 3): IC50 210.97 nM
- NFE2L2 (NFE2 like bZIP transcription factor 2): Potency 153.6 nM; Potency 580.5 nM; Potency 1458.1 nM
- POLB (DNA polymerase beta): Potency 39810.7 nM
- POLH (DNA polymerase eta): Potency 31622.8 nM
- POLI (DNA polymerase iota): Potency 31622.8 nM
- PPARG (peroxisome proliferator activated receptor gamma): Potency 446.7 nM
- TP53 (tumor protein p53): Potency 316.2 nM
- VDR (vitamin D receptor): Potency 39810.7 nM

Compound: methotrexate
